microRNA set: positive regulation of intracellular transport (GO:0032388)
Species: Mus musculus
Database: miEAA, GO Annotations indirect mature

microRNAs (14):
mmu-miR-129-5p mmu-miR-17-5p mmu-miR-207 mmu-miR-223-3p mmu-miR-26a-5p mmu-miR-338-5p mmu-miR-34b-5p mmu-miR-381-3p mmu-miR-466f-3p mmu-miR-467f mmu-miR-5101 mmu-miR-539-3p mmu-miR-582-3p mmu-miR-9-5p
